# GOBP_REGULATION_OF_PHOSPHOLIPID_TRANSPORT

Organism: Mus musculus
Source: MSigDB 2026.2.Mm, GO biological process

regulation of phospholipid transport

Members (16):
Abca3, Abca7, Atp8a2, Pitpnm2, Tmem30a, Rpl36, Apoe, Prelid1, Prap1, Xrcc4, Dbi, Triap1, Fasl, Atp8a1, Apoa1, Abcb4

Exact source: GO:2001138
